microRNA: hsa-miR-3909
Species: Homo sapiens
Database: ENCORI (starBase), predicted sites supported by Argonaute CLIP-seq

Targets (514):
AC008770.4 AC012213.5 AC012254.2 AC020915.4 AC022415.2 AC116366.1 ACTR10 ADD3 ADO AFF4 AGFG1 AIF1L AJUBA AKAP11 AKAP13 AKTIP AL031708.1 AL135905.2 AL162417.1 AL355312.5 AL359736.1 ANKFY1 ANKLE1 ANKRD11 AP000295.1
AP000944.5 AP002990.1 AQR AR AREL1 ARF3 ARHGAP35 ARHGEF7 ARID1A ARID3A ARIH1 ARIH2 ARK2C ARPP19 ASB1 ATG14 ATP1A1 ATP2A2 ATP8A1 ATP9A ATRNL1 ATXN7 AURKAIP1 BEND7 BIRC5
BLOC1S2 BLOC1S4 BLTP3A BRCA1 BSG BTBD3 C19orf53 C4BPB CACNA1E CALU CANX CAPN15 CARF CASD1 CBL CBR4 CCDC186 CCNF CCNL1 CD109 CD46 CD59 CDCA4 CDCA5 CDH11
CDK10 CDYL2 CELF1 CEMIP2 CENPB CFAP263 CGGBP1 CHM CHMP1B CHMP3 CIAO1 CLASP2 CLDN12 CLOCK CLSTN1 CNOT8 CNOT9 CNPY3 COL15A1 COL4A5 COL5A1 COPS3 CORO1C CRAMP1 CREB3L2
CREB5 CRKL CSNK2A1 CSRNP3 CTDSP2 CTIF CTSK CTSZ CTTN CXADR DBNDD2 DDX21 DDX3X DEK DERL2 DGKI DHX15 DHX38 DIXDC1 DLG2 DNAJB14 DNMT1 DRAM1 DRC4 DSC2
DST DSTYK DUSP16 EEF1G EIF2AK3 EIF4A1 ELF3 ELOA ELP5 ENG EP300 EPHB2 ERBB2 ERP44 ESYT1 EXO5 F11R FAM124B FAM168A FAM171A1 FAM234B FAR2 FBH1 FBXL3 FBXO10
FBXO21 FEM1A FLNC FOXP4 FOXRED2 FRAS1 FRMD8 FYCO1 FZD4 FZD5 G3BP1 GALNT16 GANAB GATD1 GCFC2 GFPT1 GGA3 GIT2 GNAO1 GNAS GORASP2 GRIN2B GSK3B GTF3C6 GTPBP10
GYS1 HAND2 HAPSTR1 HARS2 HDGF HEG1 HES1 HIPK2 HIVEP1 HMBOX1 HMOX1 HNRNPD HOXA13 HOXB13 ICAM1 ICMT ID2 IDI1 IER2 IER3IP1 IER5 IFNAR2 IGF2BP3 IGFBP4 ILRUN
ING1 IPO9 IQGAP3 IRF8 ITGB3 KCTD15 KDM7A KIF3C KIF5B KLF6 KLHL18 KLHL3 KMT2C KPNB1 L3MBTL2 LAMC1 LCOR LEPROT LMTK1 LMTK2 LPP LRIG3 LRP11 LRP5 LRP8
LRRN1 LTBP2 LTBP3 MAP1A MAP2K3 MAPRE1 MASTL MBP MCM3 MECP2 MEIS2 METTL14 MKLN1 MKNK2 MLEC MOBP MOSPD1 MPDU1 MPHOSPH9 MRFAP1 MSH2 MVB12B MYBBP1A MYLIP MYLK
MYO1E MYO9B N4BP2 NAA15 NAA50 NAPB NCAPD3 NCBP1 NCOR2 NDUFAB1 NFIX NIPAL3 NLGN2 NME1 NMT1 NOL4L NOLC1 NOM1 NOTCH2 NPHP3 NPHP3-ACAD11 NPR3 NR2F2 NRARP NSA2
NSD2 NUAK1 NUCLEOLIN NUDT16 NUMA1 NUP160 OAZ2 ONECUT2 OSBP OTULIN PACS1 PAFAH1B1 PCDH18 PCDHGC3 PDE2A PDHB PDIA3 PDP2 PDSS2 PDXK PEAK1 PEDS1 PEDS1-UBE2V1 PEG10 PGAM5
PGAP3 PGM1 PHACTR2 PHF2 PI4K2A PIGS PISD PKD1 PKM PLCG1 PLEKHG3 PLK2 PLXNA2 PLXNA4 PLXND1 PNPT1 PODXL POGK POLA2 POLE POLR1A POLR1B POLR1F POU4F1 PPM1H
PPP1R15A PPP1R1B PPP2R1A PPP6R1 PPP6R3 PRDM4 PRNP PRTG PSMD7 PTAR1 PTCH1 PTGFRN PTP4A1 PTPRG R3HDM1 RAB10 RAB18 RAB2A RABEP1 RAD50 RALBP1 RALGDS RAPGEF1 RAPH1 RASAL2
RASSF2 RB1 RBM25 RBM26 RBM38 RBM8A RBMX REEP2 RETREG2 RETREG3 RGMA RGS2 RGS3 RIC3 RMND5A RNASEH2B RNF103-CHMP3 RNF187 ROCK1 RPL29 RPRD1A RREB1 RSPRY1 RTN4 RUSC2
SAFB SART3 SCML1 SEC23IP SECISBP2L SENP3-EIF4A1 SEPHS2 SEPTIN4 SERPINE1 SETD2 SF3A1 SFMBT1 SH2B1 SHANK2 SIL1 SLC1A5 SLC25A32 SLC25A44 SLC27A4 SLC35E2B SLC36A1 SLC39A14 SLC41A1 SLC44A1 SLC45A4
SLC5A3 SLC6A14 SLC7A1 SLFN5 SLTM SMC6 SMIM13 SMURF2 SNCA SNRPD1 SNX1 SNX25 SOX12 SPATA13 SPIRE1 SPTAN1 SRL SRP68 STAG2 STC1 STC2 STIM1 STK38L STK4 STX1B
STX6 SUGP2 SUMF2 SUMO3 SYP SYS1-DBNDD2 SYT7 TAGLN3 TBC1D2B TCAIM TCIM TCTN3 TECPR2 TGFBI THY1 TJAP1 TLE4 TM9SF3 TMEM129 TMEM132A TMEM184B TMEM222 TMEM230 TMEM237 TMEM255B
TMTC3 TNFRSF11A TNRC6B TOP2A TOR1A TP53BP2 TPP1 TRIM11 TRIO TRIOBP TRIP11 TRPC4AP TSC22D1 TSEN54 TSHZ1 TSPAN3 TSPAN9 TUBG1 TUT1 TUT7 U2AF2 UBE2O UBE2V2 UNC5B USP14
USP25 USP37 VCF1 VGLL4 VPS13B WDTC1 WIPI2 YWHAQ YY1 ZBED6 ZBTB39 ZBTB46 ZBTB5 ZC3H11A ZC3H15 ZC3H4 ZCCHC10 ZFHX3 ZFX ZFYVE26 ZKSCAN8 ZMAT2 ZMYM4 ZMYND8 ZNF142
ZNF275 ZNF322 ZNF337 ZNF343 ZNF367 ZNF37A ZNF444 ZNF451 ZNF512B ZNF544 ZNF554 ZNF697 ZNF844 ZPR1
